Compound: PD081219
Species: Homo sapiens
Database: Probes & Drugs

Targets (4):
- CYP2C19 (cytochrome P450 family 2 subfamily C member 19): biochemical pActivity 5.92
- CYP2C9 (cytochrome P450 family 2 subfamily C member 9): biochemical pActivity 6.0
- CYP3A4 (cytochrome P450 family 3 subfamily A member 4): biochemical pActivity 5.36
- PLK4 (polo like kinase 4): biochemical pActivity 8.32
